Organism: Mus musculus
Source: Gene Ontology annotations
Aspect: biological process
Evidence codes: ISO sequence orthology; ISS sequence or structural similarity

Genes annotated directly (1):
- Olfm2 (olfactomedin 2): involved in, ISS; ISO

Further genes annotated to more specific terms (1):
Pdgfb

GO term: regulation of vascular associated smooth muscle cell dedifferentiation
Any process that modulates the frequency, rate or extent of vascular smooth muscle cell dedifferentiation.
Identifier: GO:1905174
Synonyms: regulation of vascular smooth muscle cell dedifferentiation
Parent terms: is a regulation of developmental process; is a regulation of cellular process
Regulates: regulates vascular associated smooth muscle cell dedifferentiation
Child terms with annotated genes: positive regulation of vascular associated smooth muscle cell dedifferentiation (1)
